# GOBP_LOCALIZATION_OF_CELL

Organism: Mus musculus
Source: MSigDB 2026.2.Mm, GO biological process

localization of cell

Members (6):
Pomgnt1, Bhlha15, Cd2ap, Large1, Ankrd11, Fkrp

Exact source: GO:0051674
